Organism: Homo sapiens
Source: LncTarD

Positively regulated targets (1):
- miR-382-5p: Atherosclerosis, cholesterol homeostasis(-);inflammatory response(-); PMID 25265644

Negatively regulated targets (1):
- NFIA (nuclear factor I A): Atherosclerosis, cholesterol homeostasis(-);inflammatory response(-); Malignant glioma, cell proliferation(-);cell metastasis(-);cell cycle(-); PMID 25265644, 27779670

Regulator (lncRNA or gene): RP5-833A20.1 (NFIA antisense RNA 1)
